# progesterone receptor signaling pathway

Organism: Xenopus tropicalis
Source: Gene Ontology annotations
Aspect: biological process
Evidence codes: IBA biological aspect of ancestor

A nuclear receptor-mediated signaling pathway initiated by a progesterone binding to an intracellular receptor of the nuclear receptor protein family, and ending with regulation of a downstream cellular process, e.g. transcription.

Genes annotated directly (1):
- src (SRC proto-oncogene, non-receptor tyrosine kinase): involved in, IBA

Identifier: GO:0050847
Synonyms: intracellular progesterone receptor signaling pathway; nuclear receptor-mediated progesterone signaling pathway; progesterone receptor signalling pathway
Parent terms: is a nuclear receptor-mediated steroid hormone signaling pathway
